# Dabigatran

Organism: Homo sapiens
Source: Enrichr library MAGMA Drugs and Diseases
Set type: genes mapped to variants associated with a trait
Resource: https://github.com/nybell/drugsets/tree/main/DATA/GENESETS

Genes (9):
- ABCB1 (ATP binding cassette subfamily B member 1)
- ADK (adenosine kinase)
- CES1 (carboxylesterase 1)
- CYP3A5 (cytochrome P450 family 3 subfamily A member 5)
- F2 (coagulation factor II, thrombin)
- HNMT (histamine N-methyltransferase)
- HNRNPC (heterogeneous nuclear ribonucleoprotein C)
- HYOU1 (hypoxia up-regulated 1)
- NQO2 (N-ribosyldihydronicotinamide:quinone dehydrogenase 2)
